GO term: integrator complex assembly
Species: Homo sapiens
Database: Gene Ontology annotations
Description: The aggregation, arrangement and bonding together of a set of components to form the integrator complex.
Identifier: GO:0160234
Parent terms: is a protein-containing complex assembly
Aspect: biological process
Evidence codes: IDA direct assay

Genes annotated directly (1):
- BRAT1 (BRCA1 associated ATM activator 1): involved in, IDA PMID:39032489; IDA PMID:39032490
